GO term: N-acetylglucosaminyldiphosphodolichol N-acetylglucosaminyltransferase activity
Species: Xenopus tropicalis
Database: Gene Ontology annotations
Description: Catalysis of the reaction: UDP-N-acetyl-D-glucosamine + N-acetyl-D-glucosaminyl-diphosphodolichol = UDP + N,N''-diacetylchitobiosyldiphosphodolichol.
Identifier: GO:0004577
Parent terms: is a acetylglucosaminyltransferase activity
Aspect: molecular function
Evidence codes: IEA electronic annotation

Genes annotated directly (2):
- alg13 (ALG13 UDP-N-acetylglucosaminyltransferase subunit): enables, IEA
- alg13l (ALG13, UDP-N-acetylglucosaminyltransferase subunit-like): enables, IEA
